GO term: protein serine/threonine/tyrosine kinase activity
Species: Aspergillus nidulans FGSC A4
Database: Gene Ontology annotations
Description: Catalysis of the reactions: ATP + a protein serine = ADP + protein serine phosphate; ATP + a protein threonine = ADP + protein threonine phosphate; and ATP + a protein tyrosine = ADP + protein tyrosine phosphate.
Identifier: GO:0004712
Synonyms: dual-specificity kinase activity; dual-specificity protein kinase
Parent terms: is a protein kinase activity
Child terms with annotated genes: MAP kinase kinase activity (3)
Aspect: molecular function
Evidence codes: IBA biological aspect of ancestor; IEA electronic annotation

Genes annotated directly (3):
- ANIA_02927 (serine/threonine/tyrosine protein kinase MPS1): enables, IBA; IEA
- ANIA_06508 (serine/threonine protein kinase gsk3): enables, IBA
- ANIA_00988 (protein lkh1): enables, IEA

Further genes annotated to more specific terms (3):
ANIA_04189 pbsA ste7
